Gene list: PMC10896604__F4
Species: Homo sapiens
Database: Harmonizome dataset PFOCR Pathway Figure Associations 2024
Description: Metabolic pathways involved in rectal cancer radioresistance, including significantly upregulated (marked in red) and downregulated (marked in green) abundances of proteins and metabolites in poor responders tumor tissues (Pathway Figure Optical Character Recognition, )
Study: PMC10896604
Link: https://pfocr.wikipathways.org/figures/PMC10896604__F4.html
Set type: pathway
Association: protein-pathway associations extracted from figures in published literature
Measurement: association by literature curation

Genes (10):
G6PD HK2 LDHA GAPDH GLS PHGDH SHMT1 SLC1A5 FH SHMT2
